Irf4 (interferon regulatory factor 4) (part 1 of 5)
Mus musculus, UniBind robust binding sites

Method: ChIP-seq peaks with a well-placed motif match, within 1000 bases of a transcription start site; from most of the collection's experiments

Genes with a site, most supported first (16158):
Gbp7 Lgals8 Gpr18 Tmem229b Cnih4 Ubald2 Phf11b Ptk2 Gm49066 B230307C23Rik ENSMUSG00000097874 Cd274 Ifit1 Ifit1bl2 Gm42917 Ppp1r15b Atxn7l1 Hivep1 Lcp1 Mtbp Mrpl13 Mir155 Runx1 Ell3 Gbp3
Tnfrsf1b Tmem33 Ccdc126 Il16 Casp8 Gm26616 Cdca4 Ggps1 Elmo1 Exoc2 4930578M01Rik Notch1 Wipf1 Ube2v1 Gm40314 Samd9l Rab43 Gm20715 Il12rb1 Matcap1 ENSMUSG00000110611 Itgb1 Ercc6l Aff3 Clasp1
Gm37954 Tor1aip1 Rabgap1l Usf1 Nvl ENSMUSG00000065870 Snord3a Tespa1 Ppia Irgm1 Rapgef6 Drg2 Trpv2 Slfn8 Spop Dhx58 ENSMUSG00000056257 Cast Mef2c ENSMUSG00000099034 Alg3 Eef1akmt4 Eef1ece2 Parp9 Dtx3l
Snx9 Ezr Rps14 Cndp2 Tmx3 Slc3a2 Slc39a13 Madd Alkbh3 Zbp1 Mbnl1 Gbp2 Aurkaip1 Isg15 Tbc1d1 4930428O21Rik Pomp Napa Ercc1 Zfp180 Snrnp70 Isg20 Trim34a Fhip1b Nlrc5
Ap1g1 Rpl13 Fmr1 ENSMUSG00000098736 Atp6v1h Suco Nuf2 Cfap126 Cnksr3 Vps26a Cabcoco1 Yeats4 Gm48772 ENSMUSG00000112711 Ksr1 Vps25 Cep95 Amz2 Mycn Ndufb1 Nqo2 Isca1 ENSMUSG00000089875 ENSMUSG00000114554 Gm35215
Gm49180 Gm49256 Epsti1 Socs1 ENSMUSG00000102101 D16Ertd472e Gm49626 Gm21926 H2-T24 ENSMUSG00000097154 Gm54639 Fam107b Cops2 Galk2 Cdk5rap1 Otud7b Dpy19l4 C9orf72 ENSMUSG00000084828 Mrpl20 Irf5 Gm25283 1600020E01Rik Lrig1 Nr1h2
Gm45713 Flt3l Klf13 Gm38346 Trip4 Tcea1 Gls ENSMUSG00000100247 Ptprc Rnasel Klhl20 Nme7 Blzf1 Atf6 ENSMUSG00000053925 Utrn Pde7b Gtf3c6 Trappc10 Tmbim4 Mgat1 Irgm2 Nf1 Cct6b Zfp830
Zpbp2 Stat3 Cyth1 Cpsf3 Snx13 Ppp2r3c Prorp Erh Slc39a9 Susd6 Gm47941 Gm3791 Gpr132 Tasor2 Inhba Hfe E2f3 Psmg4 Tent4a Arsb Gm47210 Gm15326 Ercc6 ENSMUSG00000114980 Tg
Rtp4 Pros1 A930006K02Rik Gm19412 H2-T10 ENSMUSG00000092277 Washc1 Ticam2 Tcof1 Csnk1a1 Impa2 Prdx5 Trmt112 AW112010 Zfp91 Lpxn Gm44505 Gm29946 Zeb2 Zeb2os Itpripl1 Morrbid Nfs1 Romo1 Manbal
Cass4 S100a3 Ctss Tars2 ENSMUSG00000078604 Sass6 Trmt13 Map3k7 Inip Pde4b Mrps15 Srrm1 ENSMUSG00000085099 Gm43184 Tlr6 Rhoh Cox18 Gbp9 Lncpint Gm28053 Gm32479 Nod1 Ninj2 Mzf1 Selenow
Itpkc Trim21 ENSMUSG00000108760 Farsa Psmb10 Mon1b Casp1 Ppan Kri1 Tbrg1 Psma4 AY074887 Arid3b Polr2m Atosa C78334 Uba7 Azi2 Oxsr1 Slc25a38 Psmb7-ps2 Gm14636 Psen2 Rrp15 ENSMUSG00000097784
Ulbp1 Calhm6 Mfsd4b3-ps Tmpo Rap1b Zfp62 Atox1 Per1 Eif4a1 Xaf1 Pex12 Lrrc59 ENSMUSG00000062352 Grhl1 S2bpcox16 Synj2bp Gm17191 ENSMUSG00000091947 Entpd5 Bbof1 Cpsf2 Tex22 Ighv1-47 Sugct Mplkip
Serpinb9 Susd3 Cenpp Nol8 A630019I02Rik Iqgap2 Gm15288 Ankrd28 Wdfy4 Ktn1 Rab2b Phf11a Efr3a Dgat1 Ankrd54 Pced1b Thap7 Gm49785 Heg1 Hcls1 Gm9968 Gm49735 ENSMUSG00000085329 Mir6964 Gm6712
9330136K24Rik Pgap6 Zfand3 H2-DMb2 Tap2 Gm20496 H2-T22 Gm6034 Trim26 H2-M3 Dlk2 Mrpl2 Klc4 Satb1 Crem Ino80c Lars1 Smim3 Slc25a45 Gm28935 Spata6l Plpp6 Minpp1 Pcgf5 Noc3l
Wbp1l Add3 Echdc3 Surf6 Gpd2 ENSMUSG00000054181 ENSMUSG00000081801 Clp1 Prr5l ENSMUSG00000083306 Dtwd1 Fam227b Xrn2 Gm14221 Tnfsf10 P2ry12 4931440P22Rik Chd1l Gm43075 Gm43121 Mov10 Lrif1 Aimp1 Tbck Metap1
ENSMUSG00000028698 Dmap1 ENSMUSG00000081647 Arid1a Capzb Ptpn12 Gm40304 Tmem156 Klhl5 Lin54 Golga3 ENSMUSG00000086247 Oasl2 Psph Zc3hav1 Trbv1 Gm38276 Igkc Mogs Isy1 Ruvbl1 Thumpd3 Gm43868 H1f8 Leng8
D030047H15Rik Nfkbid Cd37 Sphk2 Rpl18 Gm45206 Myo7a Trim12a Gm15133 Atxn2l Dctpp1 ENSMUSG00000110092 Dhcr7 Kbtbd11 Irf2 Gm16675 Ddx60 Gm45418 Itfg1 Phkb Cbfb 4933408N05Rik Cwf19l2 Yipf2 Timm29
Siae Spa17 Bcl2a1d Gm37560 Cmtm6 Arid5a Gm28884 Gm28100 Swt1 Trmt1l Or10aa1 Disp1 Tatdn3 Nsl1 Katna1 Gm48189 ENSMUSG00000097705 Akap7 Ascc3 Ndufs7 Plxnc1 Gm33377 Dnajc14 Bloc1s1 Mat2b
ENSMUSG00000093006 Igtp Zfp287 Gm10392 Tlcd1 Rhot1 C030013C21Rik Slfn3 Zfp652 Arhgap27 Rnf213 Mrpl12 Dus1l ENSMUSG00000113669 Pik3cg 5830428M24Rik Tbce Gm47711 Ippk B230219D22Rik ENSMUSG00000113459 Gm47418 ENSMUSG00000112964 Arrdc3 Kif2a
Pde12 ENSMUSG00000096052 Mir7672 Tox4 Rabggta ENSMUSG00000102151 Ebag9 Tyw2 Gm36677 Gm19510 Tmem71 Them6 Sharpin Maf1 Nol12 Apobec3 Zfp263 Hmox2 Map3k13 1300002E11Rik Gm31814 Cd200r1 Nfkbiz Trmt10c Bach1
Mx2 ENSMUSG00000116941 Psmb1 Tbp Zfp52 Zfp945 Hmga1 Gm49774 Tmem217 Pdxk-ps Rgl2 Rps18 Vps52 Psmb8 Atp6v1g2 Nfkbil1 Ppp1r11 Ppp4r1 Ypel5 Rbm27 Gm4013 Cep120 Sec11c ENSMUSG00000109923 Mrpl21
Ighmbp2 Gm54420 Eif1ad Banf1 Cdca5 Zfpl1 Rasgrp2 Ifit1bl1 Hps6 Acsl5 Eno4 Gm37520 Fut7 Nmi Ly75 Acp2 ENSMUSG00000086206 ENSMUSG00000085261 Arhgap11a Ino80 Gatm Fkbp1a ENSMUSG00000087433 Rbck1 Trp53rka
Zmat3 Pik3ca ENSMUSG00000104166 Tiparp Rps3a1 Gm37933 Dennd4b Gm9889 Ube2d3 4930539J05Rik Dapp1 Otud6b Ripk2 Parail Usp45 Clta Txn1 Prpf4 Cdc26 Cdk5rap2 Spata6 Slc9a1 Mir5122 Tnfrsf9 Speer1f
ENSMUSG00000106269 Abcf2 Rheb Acox3 Tbc1d14 Mrpl1 Oas1c Oas1b Cct6a Trappc14 6330418K02Rik Akr1b1 Tmem140 ENSMUSG00000044867 Tgoln1 Usp18 Ndufa9 Parp11 Crebl2 ENSMUSG00000108161 Fgfr1op2 Ints13 Resf1 Fosb Egln2
Hnrnpl Ldha Gm32031 ENSMUSG00000108427 Ap3s2 ENSMUSG00000097699 Gm44851 Gm22226 Trim30a 1110004F10Rik ENSMUSG00000087621 Itgal Inpp5f Lsp1 Cdc16 Yju2b N4bp1 Dpep2 Icam1 Srpra Foxred1 Gm25630 Bud13 Rcn2 Ubl7
Zfp609 Mapk6 4930554C24Rik Mrpl3 Mir361 Coq10b Idh1 Xrcc5 Ugt1a6a Dusp28 Gm28404 Ctse Gm37552 Dennd1b 2810414N06Rik ENSMUSG00000079138 C230024C17Rik Kmo Gm37942 Rab32 Gm40614 Zup1 Snx3 Crybg1 ENSMUSG00000075162
Psap Jmjd1c Zwint Gm47015 Abca7 Bpifc Btg1 Helb Pan2 Ccm2 Canx Slc36a1os Zfp672 Rnf187 Nek8 Slfn10 Slfn2 Ddx52 Vmp1 Ptrh2 Mrps23 Polg2 P4hb Rab10os Gm25821
Crppa Gm10465 Mia2 Psen1 Fos Ifi27 Papola Nedd9 Rnf182 Clptm1l 3830408C21Rik Gm48300 Fhit Dph3 Oxnad1 Psme1 Gmpr2 Nedd8 Parp4 Fdft1 Siah3 Gm30246 Fbxo4 Nup155 Maff
Rps19bp1 Xrcc6 Desi1 Snu13 Parvg Tuba1c Dnaja3 ENSMUSG00000087384 Rubcn Cd86 Ccdc191 Qtrt2 Usp16 Gm49625 9530082P21Rik Spsb3 Nubp2 Uqcc4 Tff1 Aif1 Ddx39b Rftn1 Zfp119b Yju2 Gm16712
Cdkl4 Synpo Hmgxb3 ENSMUSG00000118294 Pias2 ENSMUSG00000098462 Ehd1 Gm14963 Polr2g C730002L08Rik Pdcd1lg2 Fra10ac1 Nt5c2 Sfmbt2 Gm13261 Arl5b Nsun6 Pdss1 ENSMUSG00000069136 Ciz1 Arpc5l Ifih1 Gm37004 Kbtbd4 Ndufs3
Rpusd2 Ndufaf1 Usp8 Zswim1 Eya2 Zmynd8 Znfx1 Zfas1 Gm25878 ENSMUSG00000098430 Rtf2 LOC118568483 Dido1 Ca13 Il21 Gm43822 Gpr171 Ccnl1 Gm37305 Tlr2 Tpm3 ENSMUSG00000106227 ENSMUSG00000104835 Cd53 Strip1
Gnai3 ENSMUSG00000105550 Ppa2 Gm43254 Gbp5 Tlr4 Gm12708 Srsf4 Med18 Syf2 Pithd1 Napepld Cdk5 Gm43456 Lias Rpl9 Tec Gbp8 Dipk1a Selplg Ptpn11 Ogfod2 ENSMUSG00000085433 Gtf2i Stx1a
Ywhag Smim30 1110019D14Rik Ahcyl2 Ift56 Mrps33 Zyx Gimap8 Herc3 Ogg1 Gm15492 Vgll4 Kdm5a Apobec1 Gm5112 Grcc10 Rnu7 Etv6 Aebp2 Epn1 Zbtb45 Sae1 Gmfg Zfp719 Ucp2
Art2b Pgap2 Gm44777 Xpo6 Tufm Kif22 Stx4a Nsmce4a ENSMUSG00000099240 Champ1 Erich1 ENSMUSG00000074461 Kat6a Tti2 Snord13 Lsm6 Piezo1 Olfm2 Cdc37 Gm27240 Csnk1g1 Gm27186 Ppm1m Rhoa Tcta
Csrnp1 Gripap1 Kdm5c Lypla1 Gm37988 Gm37347 Slc39a10 Aox1 Wdr12 Ctla4 Bard1 Arpc2 Zfp142 Bcs1l Mir8096 Ugt1a10 Hjurp Vps4b Actr3 Gm37772 Srgap2 Fam72a Syt2 Gm37045 Ivns1abp
Niban1 Gm38009 1700029M03Rik Cd48 ENSMUSG00000103083 Stum Gm37299 Cenpw Hddc2 Gm31992 Csnk1g2 Txnrd1 Cep83 Cep83os Gm48768 Gm34983 ENSMUSG00000112082 ENSMUSG00000088553 Rab3ip ENSMUSG00000112627 Nup107 Kics2 Mirlet7i ENSMUSG00000112237 Rnf185
8430429K09Rik Actr2 Pnpt1 Gm12092 ENSMUSG00000092894 Sh3bp5l Arf1 Llgl1 Rpl26 Nlrp1b Ankfy1 Tnfaip1 Dusp14 ENSMUSG00000088091 Snf8 Cdk5rap3 D030028A08Rik Cwc25 Cdk12 Cnp Atp6v0a1 Rpl27 ENSMUSG00000065944 Ccdc43 Gosr2
C130046K22Rik Smarcd2 Milr1 ENSMUSG00000085434 Ccdc57 Pfn4 Fam228b Id2 ENSMUSG00000113745 Mir6937 Fntb Max Atp6v1d Eif2s1 Zfyve26 Acot2 Erg28 Gm47196 Psmc1 Zscan12 Gm47586 Erap1 Aggf1 Cdk7 Gm41043
Gm48876 Ndufs4 Nudt13 Arhgef3 Gm49364 Psmc6 Mrpl52 Cpap Mipep Mipepos Gm37820 Hmbox1 Ccar2 Elf1 Gm34589 Obi1 Card6 Il7r Golph3 1810049J17Rik Osr2 Vps13b Ly6e Tmem184b Cyb5r3
Gm49463 Ncaph2 Lmf2 Sco2 Slc38a1 Rhebl1 Mcrs1 Tmt1a Aaas Gm36246 ENSMUSG00000005983 Ift38 ENSMUSG00000103481 Nlrc3 Top3b B3gnt5 Eif2b5 Pcyt1a Tnk2 Fyttd1 Eaf2 Gm45029 Mir155hg Mrpl39 Gm49723
Vps26c Psmg1 Tagap Prss30 H2-K1 Mrps10 Treml2 Tgif1 Myl12a Gm49909 ENSMUSG00000117414 Thoc1 Map3k2 Gypc Pggt1b Gramd2b Nedd4l Gm50228 Chmp1b Gm50169 Tubb6 Poli Slc14a1 Tjp2 Jak2
Sgms1 Gm50173 Exoc6 ENSMUSG00000097636 Shoc2 Bbip1 Il2ra Vim Tsc1 Rabepk ENSMUSG00000098566 Phospho2 Cfap210 Ttc17 Cstf3 Qser1 Rcn1 Mtln Tmem87b Polr1b Asxl1 2500004C02Rik Mmp24os1 Dlgap4 Trp53rkb
Pex2 Mir7008 Abhd18 6430590A07Rik 4930577N17Rik Dclk1 Gm38326 Ppm1l Arhgef2 Msto1 S100a6 Tmem167b Dph5 A930005H10Rik Dnttip2 Usp53 Cenpe Eif4e Mir1956 ENSMUSG00000105797 Casp8ap2 Rigi Nol6 Gm12709 Mutyh
Toe1 ENSMUSG00000094405 AU040320 Ncdn Dnajc8 Wasf2 Lypla2 Mtor Sri ENSMUSG00000096846 Psmc2 Dnajc2 Nub1 Gm42507 Lcorl N4bp2 Ankrd17 Cxcl10 Wdfy3 ENSMUSG00000106492 Gm43855 Gbp4 ENSMUSG00000105826 Gm26692 ENSMUSG00000105421
Usp30 Oasl1 Gm13822 Rasal1 Gm15749 Vps37b ENSMUSG00000106261 Prkrip1 Pop7 9130604C24Rik ENSMUSG00000106237 ENSMUSG00000087647 Hmgb1 Tmem168 Tnpo3 Cyren Luc7l2 Usp39 Capg Pcyox1 Sec61a1 Gm44430 Kbtbd8 ENSMUSG00000085413 Hnrnpf
Pex5 Rad51ap1 Ferry3 Clec2d Klre1 Wbp11 Irag2 Sinhcaf Ppp1r37 Zfp296 Gm44659 Samd4b 1600014C10Rik Gm14377 Tjp1 Gm21057 Man2a2 Ctsc Mrpl48 Trim12c Rps15a Prr14 ENSMUSG00000109137 Fam53b Or13a19
Or12j3 Ikbkb Lsm4 Slc10a7 Trmt1 Nacc1 Edc4 Slc12a4 Rbm34 Birc2 Bkgd Zfp26 Acp5 Hspa8 Cenatac Mpzl2 Zpr1 Pou2af1 Npat Atm Nrg4 Adpgk Tle3 Usp3 Atr
1700065D16Rik Rad54l2 Rassf1 Dhx30 Pbdc1 Gpr174 Ctps2 Slco5a1 Lmbrd1 Actr1b Mpp4 Dnpep Trip12 Fbxo36 Gm37152 Gin1 Ppip5k2 Mdm4 Zbed6 Zc3h11a Nek7 Smg7 Tor1aip2 Adcy10 Rcsd1
Tmco1 Arhgap30 Apcs Ifi204 Ifi211 Cep170 Gm38358 A130010J15Rik Traf3ip3 Pcmt1 Ginm1 Stx11 Tnfaip3 ENSMUSG00000110967 ENSMUSG00000088978 Mical1 Prdm1 Ccar1 Rps15 Gm16104 ENSMUSG00000112110 Actr6 Poc1b Zfc3h1 Pip4k2c
Mars1 Rbms2 Stat2 Fignl1 Sec61g Fbxo48 Sertad2 Aftph Ublcp1 Mir7671 Tnip1 Mrpl55 2610507I01Rik Specc1 Pigl Elac2 Ctc1 Dhx33 Nsrp1 Mir423 Rpl23a Ift20 Psmd11 ENSMUSG00000064856 ENSMUSG00000095969
ENSMUSG00000085586 ENSMUSG00000093004 Acly Nkiras2 Nbr1 Brca1 Atxn7l3 Ddx5 Nt5c H3f3b Mfsd11 Mir1932 Sectm1b Ddx1 Cmpk2 Dus4l ENSMUSG00000113792 Pnpla8 Gm47096 ENSMUSG00000112412 Cox16 Ttll5 Gpatch2l Calm1 Ubr7
Gon7 Gm28051 Evl Pfkp H4c11 Gm22013 Gm23206 Sptlc1 Cltb Tut7 ENSMUSG00000114354 Gm49392 Ctla2a Gm49391 ENSMUSG00000089854 Zfp455 Zfp85 Exoc3 Arb2a ENSMUSG00000089827 Gm47075 ENSMUSG00000113631 Pde4d Gng2 Vdac2
Comtd1 A430057M04Rik Sfmbt1 Ncoa4 Oxa1l Cdadc1 Ints6 Trim35 1700001G11Rik ENSMUSG00000088971 Mycbp2 Ggact 4930594M22Rik ENSMUSG00000087221 Fyb1 Marchf6 Zfp706 Gm26766 ENSMUSG00000098308 ENSMUSG00000115693 Slc45a4 Adsl Rrp7a Itgb7 Espl1
Gm49479 Prr13 Pde1b Marf1 Mir484 Ube2v2 Yars2 Sdf2l1 ENSMUSG00000116936 Wdr53 Fbxo45 Slc49a4 Timmdc1 ENSMUSG00000022639 Tbc1d23 Smim11 Dop1b Tmem242 Flywch1 Gm16275 Kctd5 Rnps1 D330041H03Rik ENSMUSG00000118107 Atp6v0e
Def6 Gm26885 Zbtb22 Brd2 Gm50336 Gm22589 Mdc1 Ppp1r18 Supt3 Cnpy3 Ubr2 Kat2b Mocos Diaph1 Gm23205 Dctn4 Cd74 Ier3ip1 ENSMUSG00000117732 Cd226 Yif1a Sf3b2 Gm50203 Syvn1 Men1
A930007I19Rik Kif20b Gbf1 Gm50394 Ablim1 Mllt10 Acbd5 Gm24875 Fubp3 St6galnac6 Cntrl Acvr2a 1700057H21Rik Ppig Rbm45 Cwc22 Itga4 Dnajc10 Dusp19 Calcrl Arhgap1 Cd82 Gm10800 Trim44 Aqr
B2m Snrnp200 1810024B03Rik Nop56 Pcna ENSMUSG00000087377 Pygb Bcl2l1 Tpx2 Plagl2 Ggt7 Uqcc1 4930405A21Rik Ift52 Sys1 Slc9a8 Nfatc2 Gnas Afg2a Nudt6 Mfsd8 Gm2011 Maml3 Serp1 Eif2a
Cdc42se1 Mllt11 Arnt Cfap276 Elapor1 Rnpc3 Gar1 Gm4861 Gm40182 Wwp1 ENSMUSG00000087049 Trmo Coro2a Mup6 ENSMUSG00000054351 Cimap2 Rab3b Nrdc Ybx1 Gm37817 Psmb2 Ptp4a2 Rpa2 Ifnlr1 Exosc10
Pik3cd Vamp3 Dnajc11 Dffb Cep104 Ssu72 Gm16008 Pex1 Rbm48 Krit1 Ankib1 Cyp51 Rsbn1l Gm18830 Slc4a1ap Supt7l Nelfa Stx18 Arap2 5830416I19Rik Klf3 Smim14 Gm43552 ENSMUSG00000107195 ENSMUSG00000106978
Gm43343 Scarb2 Ccng2 Hnrnpd ENSMUSG00000088742 Chek2 Hscb Tfip11 Git2 Prkab1 Suds3 Oas3 Gm43069 Ift81 Kdm2b Sbno1 ENSMUSG00000099144 Scarb1 Dtx2 Orai2 Ap4m1 Mcm7 Gpr146 4930500F04Rik Brca2
Bpgm Trim24 Repin1 Gm44965 Gimap7 Gpnmb Tax1bp1 Arhgap25 Brpf1 Sec13 Bms1 Cdca3 Usp5 4930417O13Rik 9330179D12Rik Cd69 Clec12a Gpr19 2810454H06Rik BC049715 Amn1 Nop53 ENSMUSG00000093249 Calm3 Ppp5c
Clasrp Sertad1 Akt2 Map4k1 Eif3k Psmd8 Uri1 Grwd1 ENSMUSG00000110020 Emp3 Vps33b Lipt2 Rab6a Fam168a Nup98 Zbed5-ps Snord14a Rps13 Bola2 Zfp688 Fbrs Ptpre Rnh1 Fadd ENSMUSG00000084783
Leprotl1 Tnks ENSMUSG00000054247 Cfap97 Naf1 Bst2 Tecr Adcy7 Psme3ip1 Rspry1 Ist1 Hsbp1 ENSMUSG00000097812 Tcf25 Trim67 Mmp10 Cwc15 Kdm4d Chordc1 Ilf3 Bcl9l Mpzl3 Gm48840 Il10ra Gm47957
Fem1b Plekho2 Pik3r4 Usp19 Qars1 Shisa5 Bcor Nkap Gm15232 Tram1 Imp4 Vma22 Nck2 Gm31812 Gm20257 Fzd7 Atic Cnppd1 Psmd1 Cops7b 1700067G17Rik Cops8 Ube2f Ndufa10 Cops9
Slc35f5 ENSMUSG00000086706 Gm29257 Ube2t Gm4258 Fam20b Cenpl Dars2 Tnfsf4 Scyl3 ENSMUSG00000102363 Pou2f1 Dedd Mndal Zbtb2 Ppil4 Vta1 Rps12 Trmt11 ENSMUSG00000097742 Gm48671 Gcc2 Eif4ebp2 Ddx21 Egr2
Pwp2 Rrp1 Sbno2 2310011J03Rik Dot1l Zfp873 Gm38560 Slc17a8 Bltp3b Cradd Glipr1 Tbc1d15 Gm26579 Mdm2 Gns Dctn2 Stat6 ENSMUSG00000040195 Ptges3 Rpl41 Rps26 Nf2 Ccdc117 Nudcd3 A730071L15Rik
Ogdh ENSMUSG00000085167 Ppp4r3b Dock2 Ccng1 Med7 Gm12185 Cdkl3 Hspa4 Carinh Fnip1 Mfap3 Fam114a2 Gm12246 Top3a Smcr8 Tnfrsf13b Akap10 Wrap53 Trp53 Tax1bp3 Emc6 Shpk Aspa Pafah1b1
Pigs ENSMUSG00000081828 Slfn5 Ccl3 Wfdc21 Brip1 Brip1os Trim25 Nme1 Nme1-nme2 Kat7 Gm11520 Gngt2 Abi3 Sp2 Socs7 Pgap3 Rara Dnajc7 Ifi35 Slc25a39 Map3k14 ENSMUSG00000078635 Plekhm1 Smurf2
Cdc42ep4 Tsen54 Chmp6 Asxl2 1110002L01Rik Dnajc27 ENSMUSG00000111916 Itsn2 Gm3625 Atad2b Nol10 ENSMUSG00000114024 Kidins220 ENSMUSG00000113774 Polr1f Klhl28 Togaram1 Pole2 Gm47545 Pigh Gm17194 Tgfb3 Gm48008 Sptlc2 Gtf2a1
Efcab11 Ccdc88c Lyset Moap1 Gm20604 Syne3 Vrk1 Wars1 Wdr25 Ankrd9 ENSMUSG00000103898 ENSMUSG00000053499 ENSMUSG00000105014 H3c10 H3c1 Bloc1s5 Gm47400 Ranbp9 Mcur1 Faf2 Rnf44 ENSMUSG00000021557 Ctla2b Zfp493 Mrpl36
Ap3b1 Gm9776 Gfm2 Nsa2 Fcho2 Smn1 Mast4 Sgtb 4833420G17Rik ENSMUSG00000114586 Dnajc9 Ppp3cb 1810062O18Rik Ppif Gm18760 Ccser2 Ddhd1 Mir5131 Tep1 Gm26782 Pip4p1 Rnase4 Ang Traj39 Ints9
Nuggc Lpar6 1700108F19Rik Wbp4 Rpl37 Utp23 Gm24041 Trib1 Sla Exosc4 Cpsf1 C030006K11Rik Commd5 Triobp Micall1 Tab1 Nup50 Brd1 Pfkm 1700120C14Rik Larp4 ENSMUSG00000100084 Glyr1 Ubn1 Zc3h7a
Gspt1 Mir1945 Lztr1 Tra2b Opa1 ENSMUSG00000095977 Cfap298 ENSMUSG00000116607 Dyrk1a Arid1b Riok2 Gm53028 Gm49691 E4f1 Snord60 Rab26os Mrps34 Eme2 Ciao3 Kifc5b Mapk14 Slc37a1 Wiz Hsd17b8 Tap1
Psmb9 Vars1 H2-Q7 Runx2 Pex6 Tomm6 Tomm6os Tfeb Fem1a Gm17133 Srsf7 Ttc39d Zfp438 Rnf138 Zfp35 Slc35a4 Apbb3 Taf7 Gm50409 Tcerg1 Seh1l Gm26910 Rpl21-ps8 Rin1 Vps51
Sf1 Atl3 Gm25855 ENSMUSG00000108414 Wdr74 Ints5 Gm50345 Gm26183 Gm25443 Apba1 Hectd2 Tnks2 Arhgap19 Frat1 Cutc Cox15 Mrpl43 Twnk Nolc1 Stn1 Gucy2g Ccdc186 Stam Stamos Psd4
Tubb4b Ntng2 6530402F18Rik Zer1 Tor1b Naif1 St6galnac4 Hc Gm13546 Marchf7 Gm13565 Cers6 Dcaf17 Mettl8 Hat1 Atf2 Gm13778 Zfp408 Dgkz Lin7c Inafm2 Chp1 Exd1 Mga Zfp661
Gm25703 Idh3b Snrpb2 Tm9sf4 Cnbd2 Scand1 Rnf114 Gid8 ENSMUSG00000088004 Hps3 Sec62 ENSMUSG00000097786 Prkci 1700017M07Rik Slc33a1 Il12a Gm24150 Ctso Mnd1 Fbxw7 Sh2d2a Gba1 Mir92b Hax1 Gm19710
Ltap1 Ubap2l Jtb Them4 Psmb4 Vps45 Trim45 Gm10964 Hipk1 Phtf1 Phtf1os Wdr77 Dbt Ankrd13c Bach2 Dnajb5 Slc25a51 Ccdc180 Tmem38b Bspry Rraga Gm49891 Faah Plk3 Kdm4a
Zmym1 Tlr12 Lck Mir8119 ENSMUSG00000077323 Gm28872 Cd52 Maco1 Runx3 Tmco4 Fbxo42 Nol9 Tas1r1 Cdk11b Gm16023 Mib2 Speer1c A630072M18Rik Srpk2 Dnajb6 ENSMUSG00000053121 Gm43852 Prr14l Gm16014 Gm43717
Gm19619 Thap6 5430416N02Rik ENSMUSG00000098711 ENSMUSG00000098793 Gm42690 Aff1 Nudt9 Gm43545 Ccdc18 Tmed5 Dr1 Gm14508 AI480526 Septin14 Ssc4d Vgf Iqce Actb Zkscan14 Zfp655 ENSMUSG00000108207 Sdhaf3 Gm26774 Wasl
Rbm28 Smkr-ps Nrf1 Zc3hc1 Tbxas1 Parp12 4930599N23Rik Rny3 Gimap6 Gimap5 ENSMUSG00000107574 Gm43966 Herc6 Immt Gm44771 Gm44045 Bhlhe40 0610040F04Rik Gm44124 Gm44148 P3h3 Zfp384 Gapdh Tapbpl Atf7ip
Gm44140 Ccdc91 ENSMUSG00000072660 ENSMUSG00000085355 Clcn4 Mir5620 Zc3h4 Qpctl Snrpd2 Plaur Prx Zfp84 Pdcd2l Etfb Etfbl Akt1s1 Tbc1d17 Mir707 Gm15545 Prmt1 Plekha4 Ppp1r15a Odad1 Gtf2h1 Hps5
Ngrn Furin Efl1 Saxo2 Gm45222 Gm44633 Rnf169 Far1 Smg1 4930583K01Rik Syt17 Slx1b Aldoa Fus Itgax Sec23ip Shcbp1 Naxd 6820431F20Rik Gins4 Golga7 Gm45412 Eif4ebp1 Nat2 Gatad2a
Nr2c2ap Kxd1 Gm45546 Ocel1 Babam1 Ap1m1 Cherp Tmem184c Rbmxl1 Usp38 Ptger1 Adgre5 Tnpo2 Nudt21 Ogfod1 Ranbp10 Cog8 Nip7 Txnl4b Zfp821 ENSMUSG00000088428 Usp10 ENSMUSG00000092329 Gse1 Gm20681
Rnf166 Ctu2 Dync2h1 Gm17571 Raver1 ENSMUSG00000086016 ENSMUSG00000111497 Dpagt1 Vps11 Cd3d Alg9 Commd4 Kif23 Ints14 Tcf12 Elovl5 Fbxo9 Xrn1 ENSMUSG00000097777 Nmnat3 Dcaf1 Hemk1 Gmppb Rnf123 Ip6k2
Cdc25a Setd2 Glb1 Tmppe Gm4668 Ccr5 Snx12 P2ry10 Armcx6 Acsl4 Gm15161 Rbbp7 Sgk3 Ncoa2 Gm38342 Mcm3 Ptpn18 Uggt1 Zap70 Tmem131 ENSMUSG00000102676 Stat1 Sf3b1 Maip1 Tyw5
Cflar Gm37760 Als2 Sumo1 Cd28 Gm29114 Rpl37a Mff ENSMUSG00000097564 Dis3l2 Eif4e2 Gm15375 Ppp1r7 St8sia4 Nifk Insig2 Gm37174 Slc41a1 Btg2 Ppp1r12b Ipo9 Kif21b Gm15850 Gm28556 Rgs1
ENSMUSG00000077516 ENSMUSG00000100954 Gm37648 4930523C07Rik ENSMUSG00000104111 Prdx6 Gm37638 Tiprl Gm26665 Tada1 Uap1 Ppox Slamf6 Ifi203 Cox20 ENSMUSG00000086350 Gm37033 Fbxo28 ENSMUSG00000097261 D730003I15Rik Rmnd1 Dcph1 Gm24726 ENSMUSG00000019865 Map3k5
Mtfr2 Hbs1l Med23 Rnf146 Gm30698 Ncoa7 Cd24a Hace1 Hk1 Gm47257 Gm31763 Snrpd3 Gucd1 Adarb1 Slx9 Atp5f1d Tcf3 ENSMUSG00000104429 Sf3a2 Plekhj1 Gng7 Pip5k1c Gm4924 Fbxo7 ENSMUSG00000097692
1810014B01Rik ENSMUSG00000054027 Arl1 Gm4925 Gm32468 Gm48851 Rab21 ENSMUSG00000112301 Frs2 Lemd3 Pym1 Patz1 Ap1b1 Xbp1 Ikzf1 Ugp2 Gm12043 Papolg ENSMUSG00000084769 Vrk2 ENSMUSG00000068314 Mtif2 Nsg2 Or2y1 Grm6
9530068E07Rik Ccdc69 Iba57 Srebf1 Pik3r6 Pfas Borcs6 Fxr2 Spem3 Plscr3 Eif5a Txndc17 4933427D14Rik Gm57849 ENSMUSG00000105756 Crk Ywhae Myo18a Phf12 Utp6 Tefm Taf15 Ccl4 Rsad1 Col1a1
Mrpl10 Lrrc46 Becn1 Rundc1 Gm27029 Ptges3l Taco1 ENSMUSG00000085255 Ddx42 Ccdc47 Tcam1 ENSMUSG00000099125 Rpl38 ENSMUSG00000081376 Mif4gd Caskin2 Prpsap1 Gaa ENSMUSG00000085636 Hgs Arl16 Arhgdia ENSMUSG00000102881 Alyref Anapc11
Cd7 Smc6 Gen1 Nbas Odc1 Adam17 Gm49586 Rsad2 Rps7 ENSMUSG00000092653 Sypl1 4933406C10Rik ENSMUSG00000091007 Brms1l Fbxo33 Sos2 Cdkl1 ENSMUSG00000020992 Tmx1 Daam1 Syne2 Srsf5 ENSMUSG00000112880 Mideas Abcd4
Npc2 Isca2 Tmed10 Gm47819 Ahsa1 Vipas39 ENSMUSG00000106561 Tdp1 Ppp4r3a D130020L05Rik Gskip Dync1h1 Gm35558 Eif5 Gtpbp4 Gm30239 Gm48017 Psma2 Mrpl32 Yae1d1 Gm48778 H2ac13 H2bc13 H4c12 Ripor2
Acot13 Tdp2 Dusp22 Prpf4b Txndc5 Gadd45g ENSMUSG00000113399 Higd2a Nop16 Grk6 Klhl3 Gm47918 ENSMUSG00000114526 Gm49393 Zfp367 Ndufs6 Zfp825 Gm49763 ENSMUSG00000077337 Mctp1 Gm48579 Pik3r1 Gm47851 Cwc27 Srek1ip1
Zswim6 Parp8 Paip1 Thrb Ecd Fam149b Usp54 Sec24c ENSMUSG00000114785 Nek4 Dnah1 Gm49217 Txndc16 Gpr137c Gm48917 Tmem260 Ap5m1 Exoc5 Supt16 ENSMUSG00000097533 Traj7 Dhrs1 Nop9 Dleu2 Rnaseh2b
Kctd9 Cdca2 ENSMUSG00000114446 Tpt1 Gm4285 4930431P22Rik Gm49009 Kbtbd6 Uchl3 Ndfip2 Rap2a Tm9sf2 Tmtc4 Rimoc1 Gm2093 Ttc33 ENSMUSG00000087532 Nipbl Brix1 Rad1 Pkhd1l1 Zhx2 Ntaq1 Gm2682 Cyrib
Gm37042 Gsdmd Eppk1 Parp10 Eif3d Ddx17 Enthd1 Srebf2 Ttll12 Tubgcp6 Gm49173 Scaf11 Senp1 ENSMUSG00000097150 Atf1 Parl Ap2m1 Magef1 Rfc4 ENSMUSG00000116733 Ccdc50 Fam43a Cox17 ENSMUSG00000095464 Tigit
Naa50 Zbtb11 4930453N24Rik Gabpa Atp5pf Ltn1 Sod1 Ifnar1 Cryzl1 Atp5po ENSMUSG00000087190 Hlcs 1600002D24Rik Synj2 Rsph3a Gm1604a Ccr6 Wdr27 1600012H06Rik Gm5165 Gm50433 Traf7 Tbl3 Mapk8ip3 Pigq
Gm50295 Lemd2 Ilrun Cmtr1 Daxx ENSMUSG00000092512 AA388235 H2-Q4 ENSMUSG00000079505 Nrm ENSMUSG00000098716 Ppp1r10 Abcc10 Gm20517 Bysl Med20 Nfya Oard1 Mocs1 Zfp959 Lonp1 Gtf2f1 ENSMUSG00000109739 Gemin6 Dhx57
Prepl Camkmt Calm2 Fbxo11 Arhgap12 Trappc8 Mapre2 Srp19 Matr3 Paip2 Gm50163 Gm41693 Ndfip1 Dcp2 Dmxl1 Isoc1 Txnl1 ENSMUSG00000076229 ENSMUSG00000117754 Atp9b Zfp407 Mus81 Ap5b1 ENSMUSG00000079467 Mta2
Tut1 Gm50343 Fen1 Tmem258 Gm8369 Tle4 Pabir1 4931403E22Rik Ranbp6 Cstf2t Cpeb3 Gm23113 Got1 Slc25a28 Pprc1 Pdcd11 Atp5mk Gsto2 Mxi1 ENSMUSG00000118369 Eif3a Msantd7 Hspa14 Nudt5 Cdc123
Nelfb Man1b1 Traf2 Setx Tbc1d13 Tor1a Cdk9 Mir2861 Mir3960 Tor2a Zbtb6 Golga1 Prpf40a Cobll1 ENSMUSG00000086881 Gorasp2 Gm26558 Atp5mc3 Hnrnpa3 Gm24574 Plekha3 Ube2e3 ENSMUSG00000091037 2810002D19Rik Emc7
Rad51 Rmdn3 Tubgcp4 Zscan29 Trim69 Bloc1s6 Bloc1s6os Bcl2l11 Gm29010 Cds2 Mcm8 Trmt6 Mkks Slx4ip Gm56450 Snx5 Mgme1 Eif6 Gm16098 Aar2 ENSMUSG00000074629 Samhd1 Tti1 Rprd1b Stk4
Arfgap1 Helz2 ENSMUSG00000082766 Phc3 Bltp1 Bbs12 Plk4 ENSMUSG00000105226 Mfsd1 Trim2 Gatb ENSMUSG00000085527 ENSMUSG00000106508 Cd1d1 Slc25a44 ENSMUSG00000093390 Ash1l Ube2q1 4632404H12Rik Gm53012 Chtop S100a10 Ciart Polr3gl Sec22b
Gm15999 2010016I18Rik ENSMUSG00000050179 Eeig2 S1pr1 Rtca Gm22322 Cisd2 Nfkb1 Pkn2 Gm43646 Lmo4 Sdcbp Virma Nbn Coq3 Mdn1 ENSMUSG00000081592 Ankrd6 Ubap2 Hint2 Alad Tle1 C630043F03Rik Ttc39b
Focad Itgb3bp Cdkn2c Faf1 Foxd2 Foxd2os Rad54l ENSMUSG00000028700 Med8 Szt2 Macf1 Gm12946 Sfpq Zmym6 Fgr Rcc2 Szrd1 Fhad1 Pramel12 Tnfrsf8 Masp2 Cenps Acot7 Rer1 Morn1
Ints11 Cptp Gm15730 Gm6465 Hadha Hadhb Cenpa Khk Slc5a6 Atraid Rbks Babam2 Fosl2 Slbp ENSMUSG00000106834 Tmem129 Tacc3 Gm42867 Slc75a1 Gm43183 Ncapg 1600023N17Rik 9230114K14Rik Gm24399 Cwh43
Uba6 Rchy1 G3bp2 Naaa Nup54 Lrrc8d Sart3 Kctd10 Ube3b Mlec Bicdl1 Psmd9 Sfswap ENSMUSG00000104873 Zfp11 Tyw1 Abhd11 Cux1 Fis1 Plod3 Znhit1 Trim56 Srrt Mospd3 ENSMUSG00000105408
Zcwpw1 Lfng Ap5z1 Ocm Smurf1 Gm15409 Rfc3 ENSMUSG00000106734 Umad1 Gm45062 Ssmem1 ENSMUSG00000104030 Ubn2 Zfp398 Gimap1 Malsu1 Creb5 Vmn1r39 Gm4761 Kdm3a Polr1a ENSMUSG00000079511 Ccdc142 Dguok Nagk
Gm44012 Gm44198 Ccdc174 Gm44712 Tmf1 Foxp1 Gm43935 Tmcc1 Rad52 ENSMUSG00000097831 Bcl2l13 Lpcat3 Bcl2l14 Gm44017 Gm44013 C2cd5 Med21 ENSMUSG00000107985 Ppp1r12c ENSMUSG00000108807 Zfp61 Gm53033 Zfp60 Rinl Hcst
Haus5 Gm21982 Vrk3 Zfp473 Pnkp Irf3 Bcl2l12 Dkkl1 ENSMUSG00000003271 Nomo1 Zfp710 Eed E230029C05Rik Rsf1 Aamdc Lrrc32 Emsy Wnt11 P4ha3 ENSMUSG00000109171 Stard10 Anapc15 Or52b3 Ilk Ctr9
Knop1 Iqck Thumpd1 Lyrm1 Dcun1d3 Mosmo ENSMUSG00000097343 Eef2k Dctn5 Palb2 Rabep2 Ypel3 ENSMUSG00000055323 Ino80e Hirip3 Wdr11 Eef1akmt2 9430038I01Rik Tnfrsf26 E230032D23Rik Nadsyn1 Gm14376 Fgf15 Tnfsf13b ENSMUSG00000098322
Gm45267 Cyp4v3 Lrp2bp Ankrd37 Cdkn2aip Tma16 Zfp617 Noazfp Cyld ENSMUSG00000070111 E2f4 Pard6a Acd Nfatc3 Utp4 Chtf8 Derpc Psmd7 Dhx38 Cog4 Sf3b3 Ddx19b Gabarapl2 Acsf3 Gm39271
Ankrd11 Nup133 Gm45890 ENSMUSG00000074026 Casp4 Cep57 Fam76b Zfp560 ENSMUSG00000110910 Shfl Dnmt1 Mrpl4 Ldlr ENSMUSG00000097155 Swsap1 Septin7 Acad8 Thyn1 Stt3a Gm26787 Rps25 Trappc4 Jaml Pcsk7 Rnf214
Pafah1b2 Gm5617 Rbm7 Gm47828 Fdx1 4930550C14Rik Fbxo22 Ppcdc Cox5a Scamp2 Coro2b Map2k5 Gm37879 Pigb Pigbos1 Cox7a2 Gm37805 Cep70 Gm38327 Cep63 Anapc13 Atp2c1 Tlr9 ENSMUSG00000102300 Rbm6
Ip6k1 4930535L15Rik Map4 Cxcr6 Tasl Ogt Rlim Chmp1b2 Tent5d Rpl36a Vcpip1 Gm39590 Arfgef1 Ube2w Dst ENSMUSG00000100280 Fam168b Mgat4a Mrpl30 Mitd1 Eif5b Txndc9 Poglut2 Bivm Gm28151
Nab1 Ccdc150 Tmem237 ENSMUSG00000097573 Ino80dos Ino80d Pikfyve ENSMUSG00000094050 Cnot9 Usp37 Retreg2 Stk11ip Ap1s3 ENSMUSG00000102721 Rhbdd1 Atg16l1 Per2 Capn10 Mterf4 Gm28535 Pask Hdlbp Fam174a Rnu4atac ENSMUSG00000107722
Ccnt2 2900009J06Rik Mcm6 Dars1 Eif2d F730311O21Rik Ier5 Gm37982 Fcgr2b Ndufs2 Pfdn2 Nit1 Ly9 Dcaf8 Exo1 Sdccag8 Drc8 Smyd3 Gm31728 Mir6904 Acbd3 H3f3a H3f3aos Atf3 Gm38322
Mtrf1l Adat2 Pex3 Il20ra Bclaf1 ENSMUSG00000069713 Sgk1 Tbpl1 LOC139637970 Gm23130 Zbtb24 Foxo3 Qrsl1 Rtn4ip1 Atg5 Gm35154 Asf1a Mcm9 Man1a Gm16998 Msl3l2 Lims1 Septin10 Sowahc Mcu
ENSMUSG00000071280 Hk1os Cisd1 Ddt Gstt2 Pofut2 Gm10941 Itgb2 Arhgap45 Cirbp Adat3 Scamp4 Gadd45b Zbtb7a Matk Nfic Sirt6 Uqcc6 Mterf2 Rtcb Hsp90b1 Ttc41 Gm33543 Galnt4 Rlig1
Gm15663 Zdhhc17 Osbpl8 Krr1 Tmem19 Gm47480 Tbk1 Mettl1 Eef1akmt3 Cdk4 ENSMUSG00000087163 Myl6 Esyt1 Zc3h10 Eif4enif1 Rnf215 Lif Zmiz2 Wdpcp Mdh1 Gm12066 Fancl Rps27a Clhc1 Rack1
Gm25296 Tgtp1 Phykpl Zcchc10 Uqcrq Btnl10 2310033P09Rik ENSMUSG00000072898 Tom1l2 Drc3 Tmem11 ENSMUSG00000087058 Stx8 Cfap52 Cd68 Gps2 Arrb2 Prpf8 Pitpna Inpp5k Myo1c Glod4 Mrm3 ENSMUSG00000065676 Wsb1
Evi2b Suz12 Zfp207 Acaca Mrm1 Cltc ENSMUSG00000099291 ENSMUSG00000104856 Mtmr4 Mks1 Scpep1 Psmd3 ENSMUSG00000085955 Hap1 Retreg3 Tubg1 Psme3 Gpatch8 Kif18b Slc39a11 Fdxr Armc7 Unk Srsf2 Tmc8
Pgs1 Ogfod3 Hexd Cybc1 Qtgal Cenpo Ptrhd1 Sf3b6 Ttc32 Eipr1 Tmem18 Cog5 Arl4a Hectd1 1700031P21Rik Baz1a Gm20403 Mgat2 Rpl36al Arid4a 3110056K07Rik Plekhg3 Mir5135 Churc1 Vti1b
Slirp ENSMUSG00000079036 Tshr Cep128 Gm26839 Trip11 ENSMUSG00000093579 Btbd7 Cinp Kif26a Ighv8-7 Zfp386 2810429I04Rik Asb13 Klf6 Gm48374 A530046M15Rik Trim27 Zfp184 Gm11280 Prss16 Abt1 ENSMUSG00000113440 H2ac4 ENSMUSG00000106203
H4c1 H1f1 ENSMUSG00000085603 Gmnn BC005537 Serpinb6a Eci2 Rreb1 ENSMUSG00000114638 Tmem14c Tmem170b ENSMUSG00000100071 Fam8a1 Fgd3 Cks2 Sfxn1 ENSMUSG00000080454 Fam193b Ddx46 Idnk Gm48295 Hnrnpk Rmi1 Ercc6l2 Glrx
Tmem161b A230107N01Rik ENSMUSG00000089940 Wdr41 Tnpo1 Rad17 ENSMUSG00000052293 ENSMUSG00000078941 Ppwd1 Cenpk Gm48684 Gm15287 Gm18945 Il3ra Slc4a7 ENSMUSG00000099966 Pofut4 Kat6b Selenok Pbrm1 Gnl3 Timm23 Parg ENSMUSG00000115523 Arhgap22
Bmpr1a Wapl ENSMUSG00000115007 Gnpnat1 Mapk1ip1l ENSMUSG00000114977 Gm49342 Pnp Mettl3 Irf9 Sdr39u1 Mphosph8 Btf3-ps18 Nup58 ENSMUSG00000097997 ENSMUSG00000098626 Gm5464 Bin3 Fndc3a Itm2b Cog3 Dgkh Mtrf1 Mir5130 Kctd12
Ipo5 Gpr183 ENSMUSG00000085615 Atpsckmt Rpl30 ENSMUSG00000115685 Stk3 Rrm2b ENSMUSG00000115249 Ubr5 Klf10 2310043O21Rik Med30 Ext1 ENSMUSG00000097493 Chrac1 ENSMUSG00000101132 Plec Fbxl6 Slc52a2 Rpl8 Tst Mpst Gm36738 Gm49510
Tnrc6b Rangap1 Aco2 Phf5a Cenpm Arid2 Rapgef3 Tmem106c Tmbim6 Bcdin3d Cox14 Galnt6 Atg101 Cbx5 Cdip1 ENSMUSG00000087168 Hapstr1 Prkdc Mcm4 Mzt2 2610318N02Rik Mir130b Mir301b Ccdc116 Ydjc
AA914427 Ranbp1 Trmt2a Gm20615 Psmd2 C730014E05Rik Lpp Mir28a Gm15729 Nrros Dynlt2b Hspbap1 Golgb1 Gm49599 Usf3 Filip1l Cldnd1 Nsun3 Hspa13 Samsn1 4930478L05Rik Cct8 B130034C11Rik Itsn1 Mx1
Zdhhc14 Chd1 Ppp2r1a Gm49761 Zfp53 Zfp943 Zfp942 Ift140 Wdr24 Stub1 Wdr90 Gm50013 Dusp1 Taf11 Rpl10a Gm49889 ENSMUSG00000066170 ENSMUSG00000097714 Brd4 Gm26549 ENSMUSG00000084600 Rasal3 Zfp101 Hnrnpm BC051226
Slc39a7 Rxrb Gm20427 Btnl2 Fkbpl Gm20461 Nelfe Skic2 Lsm2 ENSMUSG00000073415 Abhd16a Mir6973a H2-D1 Mrps18b Polr1has Polr1h Aars2 Slc35b2 Polh Xpo5 Srf Ccnd3 Foxp4 Gm20540 Rab5a
Zfp119a Chaf1a Plin3 Clpp Khsrp Slc25a23 Vav1 Zbtb14 Myl12b Lpin2 Ndc80 Mettl4-ps1 Wdr43 ENSMUSG00000117637 Lclat1 Yipf4 Birc6 Sos1 Eml4 Lrpprc Epcam Gm34804 ENSMUSG00000117548 Epc1 Mir1893
